Factor: jing
Species: Drosophila melanogaster
Database: GTRD 18.06
Method: at least one ChIP-seq meta-cluster of the factor in the promoter, -1000 to +100 bp from the transcription start site

Bound genes (110):
Ptpmeg2, Ugalt, Hsp83, sls, sgg, CG32767, CG5757, Mtl, magu, Stt3A, CG1635, Tcs5, beat-IIIc, CG34353, Kal1, CG13921, CG1907, Art3, prage, CG43736, CG14968, FBgn0284250, Act5C, spri, jing,
CHMP2B, RapGAP1, CG13501, ND-ASHI, Reps, lncRNA:CR46075, Trmt6, yin, lncRNA:CR32660, mRpL23, Hsp27, eIF2Bbeta, CG18622, CG31886, Sesn, sick, CG17834, Mal-A5, msi, l(2)gd1, CG4829, mRpS10, CG3009, Kank, dnc,
cpo, CG13018, Karl, Dpit47, ph-d, Gapdh2, CG13016, lncRNA:CR31840, Tsp5D, CG5098, Ent2, lncRNA:CR42794, CG45065, asRNA:CR44512, Rgl, PAN3, amon, RpS28b, CG10555, Rme-8, bbx, CG14762, ITP, CG14965, Mad,
CG9399, CG2930, tRNA:Tyr-GTA-1-8, bbg, CG8036, CG12643, bves, lncRNA:CR45668, Tob, org-1, mRpL41, moody, lncRNA:CR45643, PNPase, CBP, CG9004, lncRNA:CR43287, lncRNA:CR42657, CG45064, l(1)G0320, mir-4981, lncRNA:CR44810, bark, nej, tRNA:Tyr-GTA-1-7,
Gprk2, CR15345, FBgn0028336, sff, Dh31-R, CG8079, CG42327, CG14100, CG32115, CG5611
